Disease: oral cavity cancer
Species: Xenopus laevis
Database: Alliance of Genome Resources disease annotations
Description: A gastrointestinal system cancer that is located in the oral cavity.
Identifier: DOID:8618
Synonyms: malignant neoplasm of floor of mouth
Parent terms: is a gastrointestinal system cancer; is a Mouth Neoplasms
Child terms with annotated genes: oral cavity carcinoma in situ (2); oral squamous cell carcinoma (127); lip cancer (2); tongue cancer (67); salivary gland cancer (7)
Evidence codes: IEA electronic annotation

Associated genes (14):
- gstt1.L (glutathione S-transferase theta 1 L homeolog): implicated via orthology, IEA based on GSTT1 (Hsa)
- cyp1a1.S (cytochrome P450 family 1 subfamily A member 1 S homeolog): implicated via orthology, IEA based on CYP1A1 (Hsa)
- ada.2.S (adenosine deaminase, gene 2 S homeolog): marker via orthology, IEA based on ADA (Hsa)
- sox2.L (SRY-box 2 L homeolog): implicated via orthology, IEA based on SOX2 (Hsa)
- cyp1a1.L (cytochrome P450 family 1 subfamily A member 1 L homeolog): implicated via orthology, IEA based on CYP1A1 (Hsa)
- chrnb4.S (cholinergic receptor, nicotinic beta 4 S homeolog): implicated via orthology, IEA based on CHRNB4 (Hsa)
- sod3.L (superoxide dismutase 3 L homeolog): implicated via orthology, IEA based on SOD3 (Hsa)
- sod3.S (superoxide dismutase 3 S homeolog): implicated via orthology, IEA based on SOD3 (Hsa)
- gstm1.S (glutathione S-transferase mu 1 S homeolog): implicated via orthology, IEA based on GSTM1 (Hsa)
- ada.S (adenosine deaminase S homeolog): marker via orthology, IEA based on ADA (Hsa)
- sox2.S (SRY-box 2 S homeolog): implicated via orthology, IEA based on SOX2 (Hsa)
- ada.L (adenosine deaminase L homeolog): marker via orthology, IEA based on ADA (Hsa)
- cyp2k4.4.L (cytochrome P450 family 2 subfamily k member 4 gene 4 L homeolog): implicated via orthology, IEA based on CYP2E1 (Hsa)
- chrnb4.L (cholinergic receptor, nicotinic beta 4 L homeolog): implicated via orthology, IEA based on CHRNB4 (Hsa)

Further genes annotated to more specific terms (171):
ttr.L, barhl2.S, il13ra2.S, jund.2.S, tet2.S, agap2.S, calr.L, il6.L, uchl1.L, ccr2.S, barhl2.L, il13ra2.L, atp6v1c1.L, rad21.S, daxx.L, birc5.S, fgfr3.S, gstp1.L, cdkn1a.L, jund.L, erbb2.S, tet2.L, mthfr.L, axin2l.L, erbb2.L,
arid2.L, fancf.L, erbb4.L, hgf.L, fgfr3.L, junb.L, brinp3.L, il6.S, gsk3b.S, egfr.S, ezh2.S, mmp9.2.S, cdkn1a.S, jund.2.L, fosl2.L, birc5.L, ddr2.S, rela.L, brinp2.S, erbb4.S, bcl2.L, fos.S, erbb3.S, jun.S, il10.L,
chaf1b.L, slc7a5.L, cbx2.S, tp53.L, mcph1.L, fanci.L, axin1.S, cdc73.L, slc7a5.S, ddr1.L, fat1.S, jund.S, fos.L, prdx2.L, dock6.L, ddr2.L, pten.S, calr.S, fgfr4.S, ezh2.L, nuf2.S, mtus1.L, cdh1.S, erbb3.L, met.L,
slc1a5.L, fubp1.L, fosl2.S, mtus1.S, fosb.L, fancl.L, fat1.L, ccnd1.L, fosl1.L, fosb.S, fgfr4.L, slc7a11.S, rad21.L, hgf.S, ttr.S, ptgis.L, cav2.S, slc3a2.L, kdr.L, fancm.L, abl1.L, adipoq.L, uchl1.S, cyp24a1.S, serpine1.S,
jun.L, bub1b.L, ddr1.S, mcph1.S, ptgs1.S, birc2.S, mmp9.S, tp53.S, fancg.S, fubp1.S, slc7a11.L, birc2.L, aldh1a1.L, kdr.S, gsk3b.L, axin1.L, slc3a2.S, cyp24a1.L, plcg1.S, skp2.L, il10.S, naip.2.L, brinp3.S, map2k4.S, ptpn13.L,
brinp2.L, ccr2.L, wnt11.L, egfr.L, junb.S, mmp9.2.L, nuf2.L, agap2.L, ccnd1.S, flt3.S, aldh1a1.S, birc5l.S, atm.L, clptm1l.S, map2k4.L, serpine1.L, cdc73.S, cav2.L, tert.L, rela.S, ctnnd1.L, met.S, arpc1b.L, pten.L, arpc1b.S,
cdh1.L, fancc.L, bhlhe41.L, atp6v1c1.S, kmt2d.L, wnt11.S, bhlhe41.S, ddr2l.S, birc5l.L, abl1.S, arid2.S, adipoq.S, mthfr.S, bcl2.S, plcg1.L, fosl1.S, cbx2.L, kmt2d.S, slc1a5.S, flt3.L, axin2l.S
